endoplasmic reticulum calcium ion homeostasis
Mus musculus, Gene Ontology annotations

Any process involved in the maintenance of an internal steady state of calcium ions within the endoplasmic reticulum of a cell or between the endoplasmic reticulum and its surroundings.

Identifier: GO:0032469
Synonyms: calcium ion homeostasis in endoplasmic reticulum; calcium ion homeostasis in ER; endoplasmic reticulum calcium ion concentration regulation; ER calcium ion concentration regulation; ER calcium ion homeostasis; regulation of calcium ion concentration in endoplasmic reticulum
Parent terms: is a intracellular calcium ion homeostasis
Child terms with annotated genes: positive regulation of endoplasmic reticulum calcium ion concentration (3); negative regulation of endoplasmic reticulum calcium ion concentration (6); smooth endoplasmic reticulum calcium ion homeostasis (3)
Aspect: biological process
Evidence codes: IBA biological aspect of ancestor; IDA direct assay; IEA electronic annotation; IGI genetic interaction; IMP mutant phenotype; ISO sequence orthology; ISS sequence or structural similarity

Genes annotated directly (17):
- Atp2a2 (ATPase, Ca++ transporting, cardiac muscle, slow twitch 2): involved in, IEA; ISO
- Bak1 (BCL2-antagonist/killer 1): involved in, IEA
- Bcl2 (B cell leukemia/lymphoma 2): acts upstream of or within, IGI with Bak1 (occurs in fibroblast) PMID:15613488; IGI with Bcl2 (occurs in fibroblast) PMID:15613488
- Ccdc47 (coiled-coil domain containing 47): involved in, IEA; ISS; ISO
- Clcc1 (chloride channel CLIC-like 1): involved in, IMP PMID:37142673; IBA; IEA; ISO
- Grina (glutamate receptor, ionotropic, N-methyl D-aspartate-associated protein 1 (glutamate binding)): acts upstream of or within, IDA PMID:22240901
- Herpud1 (homocysteine-inducible, endoplasmic reticulum stress-inducible, ubiquitin-like domain member 1): involved in, IBA; IEA; ISO
- Itpr1 (inositol 1,4,5-trisphosphate receptor 1): acts upstream of or within, IGI with Bak1 (occurs in fibroblast) PMID:15613488; IGI with Bcl2 (occurs in fibroblast) PMID:15613488; IGI with Bax (occurs in fibroblast) PMID:15613488
- Kcnk16 (potassium channel, subfamily K, member 16): involved in, IMP PMID:28928238; IEA; ISO
- Pml (promyelocytic leukemia): involved in, IMP PMID:21030605
- Psen1 (presenilin 1): acts upstream of or within, IMP PMID:10662826; IMP PMID:12460542; IMP PMID:15009636; IMP PMID:15123735; 2 more | acts upstream of or within positive effect, IMP (part of L-glutamate import across plasma membrane) PMID:15009636 | involved in, ISS; IEA; ISO
- Psen2 (presenilin 2): acts upstream of or within, IGI with Psen1 PMID:12460542 | involved in, IEA
- Selenok (selenoprotein K): involved in, IBA
- Tmbim6 (transmembrane BAX inhibitor motif containing 6): acts upstream of or within, IDA PMID:15304216; IDA PMID:22240901
- Tmco1 (transmembrane and coiled-coil domains 1): involved in, IMP PMID:27212239; IEA; IBA; ISO
- Tunar (Tcl1 upstream neural differentiation associated RNA): involved in, ISS; ISO
- Wfs1 (wolframin ER transmembrane glycoprotein): involved in, ISS; IEA; ISO

Genes annotated directly: involved in, ISO (4):
- Kctd17 (potassium channel tetramerisation domain containing 17)
- Atp2a3 (ATPase, Ca++ transporting, ubiquitous)
- Camk2d (calcium/calmodulin-dependent protein kinase II, delta)
- Pacs2 (phosphofurin acidic cluster sorting protein 2)

Further genes annotated to more specific terms (8):
- Rap1gds1 (RAP1, GTP-GDP dissociation stimulator 1)
- Dmtn (dematin actin binding protein)
- Bax (BCL2-associated X protein)
- App (amyloid beta precursor protein)
- Thada (thyroid adenoma associated)
- Tmtc4 (transmembrane and tetratricopeptide repeat containing 4)
- Atp2a1 (ATPase, Ca++ transporting, cardiac muscle, fast twitch 1)
- Tgm2 (transglutaminase 2, C polypeptide)
